Organism: Escherichia coli K-12
Source: Gene Ontology annotations
Aspect: molecular function
Evidence codes: IBA biological aspect of ancestor; IDA direct assay; IEA electronic annotation

Genes annotated directly (1):
- sucA (subunit of E1(0) component of 2-oxoglutarate dehydrogenase): enables, IDA PMID:17367808; IEA; IBA

Complexes and other annotated entities (1):
- 2-oxoglutarate dehydrogenase complex: enables, IDA PMID:17367808

GO term: oxoglutarate dehydrogenase (succinyl-transferring) activity
Catalysis of the reaction: N(6)-[(R)-lipoyl]-L-lysyl-[dihydrolipoyllysine-residue succinyltransferase] + 2-oxoglutarate + H+ = N(6)-[(R)-S(8)-succinyldihydrolipoyl]-L-lysyl-[dihydrolipoyllysine-residue succinyltransferase] + CO2.
Identifier: GO:0004591
Synonyms: oxoglutarate dehydrogenase (lipoamide) activity
Parent terms: is a oxidoreductase activity, acting on the aldehyde or oxo group of donors, disulfide as acceptor
